# gestational diabetes

Organism: Saccharomyces cerevisiae S288C
Source: Alliance of Genome Resources disease annotations
Evidence codes: IEA electronic annotation

A diabetes mellitus that manifests during pregnancy.

Associated genes (8):
- ECM38 (gamma-glutamyltransferase): marker via orthology, IEA based on GGT1 (Hsa)
- EMI2 (putative glucokinase): implicated via orthology, IEA based on GCK (Hsa)
- GLK1 (glucokinase): implicated via orthology, IEA based on GCK (Hsa)
- HXK1 (hexokinase 1): implicated via orthology, IEA based on GCK (Hsa)
- HXK2 (hexokinase 2): implicated via orthology, IEA based on GCK (Hsa)
- OGG1 (8-oxoguanine glycosylase OGG1): marker via orthology, IEA based on OGG1 (Hsa)
- PMC1 (calcium-transporting ATPase PMC1): marker via orthology, IEA based on ATP2B1 (Hsa), ATP2B2 (Hsa), ATP2B3 (Hsa), ATP2B4 (Hsa)
- YVC1 (Yvc1p): marker via orthology, IEA based on TRPV5 (Hsa), TRPV6 (Hsa)

Further genes annotated to more specific terms (1):
SSD1

Identifier: DOID:11714
Synonyms: GDM; gestational diabetes mellitus; maternal gestational diabetes mellitus; Pregnancy-Induced Diabetes
Parent terms: is a Pregnancy Complications; is a diabetes mellitus
Child terms with annotated genes: Fetal Macrosomia (1)
